Organism: Canis lupus familiaris
Source: Gene Ontology annotations
Aspect: molecular function
Evidence codes: IEA electronic annotation

Genes annotated directly (1):
- SLC39A8 (solute carrier family 39 member 8): enables, IEA

GO term: zinc:bicarbonate symporter activity
Enables the transfer of a solute or solutes from one side of a membrane to the other according to the reaction: zinc(out) + HCO3-(out) = zinc(in) + HCO3-(in).
Identifier: GO:0140412
Synonyms: zinc:hydrogencarbonate symporter activity
Parent terms: is a zinc ion transmembrane transporter activity; is a monoatomic cation:bicarbonate symporter activity
